# STREPTOZOCIN

Organism: Homo sapiens
Source: DGIdb

Targets (46):
- ACP5 (acid phosphatase 5, tartrate resistant): NCI
- ADCYAP1 (adenylate cyclase activating polypeptide 1): NCI
- ATF2 (activating transcription factor 2): NCI
- BCL2 (BCL2 apoptosis regulator): NCI
- CD40 (CD40 molecule): NCI
- CDKN1B (cyclin dependent kinase inhibitor 1B): NCI
- CSF2 (colony stimulating factor 2): NCI
- CTSD (cathepsin D): NCI
- CYP2D6 (cytochrome P450 family 2 subfamily D member 6 (gene/pseudogene)): NCI
- CYP7B1 (cytochrome P450 family 7 subfamily B member 1): NCI
- DDIT3 (DNA damage inducible transcript 3): NCI
- ENO2 (enolase 2): NCI
- GALP (galanin like peptide): NCI
- HGF (hepatocyte growth factor): NCI
- HP (haptoglobin): NCI
- HRAS (HRas proto-oncogene, GTPase): NCI
- IGFBP1 (insulin like growth factor binding protein 1): NCI
- KCNA2 (potassium voltage-gated channel subfamily A member 2): NCI
- KCNJ11 (potassium inwardly rectifying channel subfamily J member 11): NCI
- LCAT (lecithin-cholesterol acyltransferase): NCI
- MMP2 (matrix metallopeptidase 2): NCI
- MT1H (metallothionein 1H): NCI
- MYO9B (myosin IXB): NCI
- NTRK1 (neurotrophic receptor tyrosine kinase 1): NCI
- OGA (O-GlcNAcase): NCI
- PIK3CA (phosphatidylinositol-4,5-bisphosphate 3-kinase catalytic subunit alpha): NCI
- PREP (prolyl endopeptidase): NCI
- PRKAA1 (protein kinase AMP-activated catalytic subunit alpha 1): NCI
- PTGER4 (prostaglandin E receptor 4): NCI
- RAMP3 (receptor activity modifying protein 3): NCI
- S100B (S100 calcium binding protein B): NCI
- SFTPB (surfactant protein B): NCI
- SI (sucrase-isomaltase): NCI
- SLC16A3 (solute carrier family 16 member 3): NCI
- SLC2A4 (solute carrier family 2 member 4): NCI
- SLC2A5 (solute carrier family 2 member 5): NCI
- SLC5A1 (solute carrier family 5 member 1): NCI
- SST (somatostatin): NCI
- SSTR1 (somatostatin receptor 1): NCI
- SULT1A2 (sulfotransferase family 1A member 2): NCI
- TGFB1 (transforming growth factor beta 1): NCI
- TH (tyrosine hydroxylase): NCI
- THRSP (thyroid hormone responsive): NCI
- TRPV1 (transient receptor potential cation channel subfamily V member 1): NCI
- UCP1 (uncoupling protein 1): NCI
- VWF (von Willebrand factor): NCI
